GO Biological Process Annotations 2015
Organism: Homo sapiens
Source: Harmonizome

## cap2 mrna methylation
Methylation of the ribose of the first and second nucleotides of a 5'-capped mRNA. (Gene Ontology, GO_0097310)
Genes: CMTR2

## nephric duct elongation
The process in which the nephric duct grows along its axis. A nephric duct is a tube that drains a primitive kidney. (Gene Ontology, GO_0035849)
Genes: LHX1

## beta-amyloid formation
The generation of beta-amyloid by cleavage of the amyloid precursor protein (APP). (Gene Ontology, GO_0034205)
Genes: PSEN1

## phylloquinone metabolic process
The chemical reactions and pathways involving phylloquinone, a quinone-derived compound synthesized by green plants. Phylloquinone has vitamin K activity and is known as vitamin K1. (Gene Ontology, GO_0042374)
Genes: CBR3, CYP4F11, CYP4F2

## negative regulation of ruffle assembly
Any process that stops, prevents or reduces the frequency, rate or extent of ruffle assembly. (Gene Ontology, GO_1900028)
Genes: ARHGAP24, EVL, KANK1, PFN2, TACSTD2

## mammillothalamic axonal tract development
The progression of the mammillothalamic axonal tract, from its formation to the mature structure. The mammillothalamic tract is the collection of axons that connects the two major subdivisions of the diencephalon (hypothalamus and thalamus) and closes the diencephalic circuit. (Gene Ontology, GO_0061374)
Genes: FOXB1

## antibiotic metabolic process
The chemical reactions and pathways involving an antibiotic, a substance produced by or derived from certain fungi, bacteria, and other organisms, that can destroy or inhibit the growth of other microorganisms. (Gene Ontology, GO_0016999)
Genes: DPEP1

## isocitrate metabolic process
The chemical reactions and pathways involving isocitrate, the anion of isocitric acid, 1-hydroxy-1,2,3-propanetricarboxylic acid. Isocitrate is an important intermediate in the TCA cycle and the glycoxylate cycle. (Gene Ontology, GO_0006102)
Genes: ACO2, IDH1, IDH2, IDH3B, IDH3G

## cardiac conduction system development
The process whose specific outcome is the progression of the cardiac conduction system over time, from its formation to the mature structure. The cardiac conduction system consists of specialized cardiomyocytes that regulate the frequency of heart beat. (Gene Ontology, GO_0003161)
Genes: CDC42, GJA5, NKX2-5, NRG1

## fungiform papilla development
The progression of the fungiform papilla over time, from its formation to the mature structure. The fungiform papilla is a mushroom-shaped papilla of the tongue. (Gene Ontology, GO_0061196)
Genes: WNT10B

## mhc class ii protein complex assembly
The aggregation, arrangement and bonding together of a set of components to form an MHC class II protein complex. (Gene Ontology, GO_0002399)
Genes: HLA-DMB

## development of primary sexual characteristics
The process whose specific outcome is the progression of the primary sexual characteristics over time, from their formation to the mature structures. The primary sexual characteristics are the testes in males and the ovaries in females and they develop in response to sex hormone secretion. (Gene Ontology, GO_0045137)
Genes: ACVR1B, ADCYAP1R1, CBX2, DACH1, DACH2

## glomerulus vasculature development
The biological process whose specific outcome is the progression of a glomerulus vasculature from an initial condition to its mature state. This process begins with the formation of the glomerulus vasculature and ends with the mature structure. The glomerulus vasculature is composed of the tubule structures that carry blood or lymph in the glomerulus. (Gene Ontology, GO_0072012)
Genes: ANGPT1, ANGPT2, AQP1, HES1, OSR1

## subpallium development
The process whose specific outcome is the progression of the subpallium over time, from its formation to the mature structure. The subpallium is the base region of the telencephalon. (Gene Ontology, GO_0021544)
Genes: DLX1, DLX2, FGF8

## posterior midgut development
The process whose specific outcome is the progression of the posterior midgut over time, from its formation to the mature structure. (Gene Ontology, GO_0007497)
Genes: EDNRB, RET

## udp-glucose catabolic process
The chemical reactions and pathways resulting in the breakdown of UDP-glucose, uridinediphosphoglucose, a substance composed of glucose in glycosidic linkage with uridine diphosphate. (Gene Ontology, GO_0006258)
Genes: GALT

## development involved in symbiotic interaction
The progression of an organism from an initial condition to a later condition, occurring when the organism is in a symbiotic interaction. (Gene Ontology, GO_0044111)
Genes: NEDD4

## dihydrofolate metabolic process
The chemical reactions and pathways involving dihydrofolate, the dihydroxylated derivative of folate. (Gene Ontology, GO_0046452)
Genes: ATIC

## thiocyanate metabolic process
The chemical reactions and pathways involving thiocyanate, the anion of thiocyanic acid, a toxic cyanide derivative commonly formed as a by-product in the production of gas for fuel, coke, and substances for chemical industries. (Gene Ontology, GO_0018969)
Genes: LPO

## response to selenium ion
Any process that results in a change in state or activity of a cell or an organism (in terms of movement, secretion, enzyme production, gene expression, etc.) as a result of a stimulus from selenium ion. (Gene Ontology, GO_0010269)
Genes: APOB, ARG1, GIP, GPX1, MAOB, SOD2

## interferon-alpha production
The appearance of interferon-alpha due to biosynthesis or secretion following a cellular stimulus, resulting in an increase in its intracellular or extracellular levels. (Gene Ontology, GO_0032607)
Genes: AZI2, IRF7

## glucuronoside metabolic process
The chemical reactions and pathways involving glucuronosides, any compound formed by combination in glycosidic linkage of a hydroxy compound with the anomeric carbon atom of a glucuronate. (Gene Ontology, GO_0019389)
Genes: ABHD10

## acetylcholine metabolic process
The chemical reactions and pathways involving acetylcholine, the acetic acid ester of the organic base choline. Acetylcholine is a major neurotransmitter and neuromodulator both in the central and peripheral nervous systems. It also acts as a paracrine signal in various non-neural tissues. (Gene Ontology, GO_0008291)
Genes: ACHE, COLQ, SLC44A4, SLC5A7

## cellular alkene metabolic process
The chemical reactions and pathways involving an alkene, any acyclic branched or unbranched hydrocarbon having one carbon-carbon double bond and the general formula CnH2n, as carried out by individual cells. (Gene Ontology, GO_0043449)
Genes: GRIN1

## uterine epithelium development
The progression of an epithelium of the uterus over time from its initial formation to the mature structure. An epithelium is a tissue that covers the internal or external surfaces of an anatomical structure. (Gene Ontology, GO_0035847)
Genes: LHX1

## respiratory system development
The progression of the respiratory system over time from its formation to its mature structure. The respiratory system carries out respiratory gaseous exchange. (Gene Ontology, GO_0060541)
Genes: PHOX2B, SPEF2, SPEG, TCF21, WDPCP

## gonadal mesoderm development
The process whose specific outcome is the progression of the gonadal mesoderm over time, from its formation to the mature structure. The gonadal mesoderm is the middle layer of the three primary germ layers of the embryo which will go on to form the gonads of the organism. (Gene Ontology, GO_0007506)
Genes: AMH, TSPY2, TSPY4, TSPY8, ZFPM2

## postganglionic parasympathetic fiber development
Genes: GDNF, PLXNA4

## galactolipid metabolic process
The chemical reactions and pathways involving galactolipids, any glycolipid containing one of more residues of galactose and/or N-acetylgalactosamine. (Gene Ontology, GO_0019374)
Genes: ALDH5A1, CLN3, GAL3ST1, GALC, PNLIPRP2, UGT8

## biphenyl metabolic process
The chemical reactions and pathways involving biphenyl, a toxic aromatic hydrocarbon used as a heat transfer agent, as a fungistat in packaging citrus fruits and in plant disease control. Biphenyl can be chlorinated with 1-10 chlorine molecules to form polychlorinated biphenyls (PCBs). (Gene Ontology, GO_0018879)
Genes: CYP11A1, CYP17A1, CYP4B1, SRD5A2, STAR, UGT1A1

